Organism: Mus musculus
Source: Gene Ontology annotations
Aspect: biological process
Evidence codes: IDA direct assay; IEA electronic annotation; IMP mutant phenotype; ISO sequence orthology

Genes annotated directly (17):
- Mir9-2 (microRNA 9-2): acts upstream of or within, IDA PMID:25937343
- Dlx5 (distal-less homeobox 5): acts upstream of or within, IMP PMID:25937343
- Mir141 (microRNA 141): acts upstream of or within, ISO PMID:18184563
- Mir376a (microRNA 376a): acts upstream of or within, IDA PMID:25937343
- Atf5 (activating transcription factor 5): acts upstream of or within, IMP PMID:23090999
- Gsx2 (GS homeobox 2): acts upstream of or within, IMP (occurs in olfactory lobe; results in acquisition of features of GABAergic neuron) PMID:11060228
- Sall3 (spalt like transcription factor 3): involved in, IEA
- Mir429 (microRNA 429): acts upstream of or within, ISO PMID:18184563
- Mir9-1 (microRNA 9-1): acts upstream of or within, IDA PMID:25937343
- Mir200c (microRNA 200c): acts upstream of or within, IDA PMID:25937343; ISO PMID:18184563
- Uncx (UNC homeobox): acts upstream of or within, IMP PMID:20692344
- Mir200b (microRNA 200b): acts upstream of or within, IDA PMID:25937343; ISO PMID:18184563
- Dicer1 (dicer 1, ribonuclease type III): acts upstream of or within, IMP (results in acquisition of features of olfactory receptor cell) PMID:18184563
- Mir9-3 (microRNA 9-3): acts upstream of or within, IDA PMID:25937343
- Erbb4 (erb-b2 receptor tyrosine kinase 4): involved in, IMP PMID:15543145
- Mir200a (microRNA 200a): acts upstream of or within, IDA PMID:25937343; ISO PMID:18184563
- Sall1 (spalt like transcription factor 1): involved in, IMP PMID:18024993; IEA

Further genes annotated to more specific terms (7):
- Arx (aristaless related homeobox)
- Fgfr1 (fibroblast growth factor receptor 1)
- Rac1 (Rac family small GTPase 1)
- Robo1 (roundabout guidance receptor 1)
- Robo2 (roundabout guidance receptor 2)
- Slit2 (slit guidance ligand 2)
- Wnt5a (WNT family member 5A)

GO term: olfactory bulb interneuron differentiation
The process in which a neuroblast acquires specialized features of an interneuron residing in the olfactory bulb.
Identifier: GO:0021889
Parent terms: is a central nervous system neuron differentiation; part of olfactory bulb development
Child terms with annotated genes: olfactory bulb interneuron development (9)
